Gene list: pax5
Species: Homo sapiens
Database: Harmonizome dataset GeneRIF Biological Term Annotations
Description: paired box 5. This gene encodes a member of the paired box (PAX) family of transcription factors. The central feature of this gene family is a novel, highly conserved DNA-binding motif, known as the paired box. Paired box transcription factors are important regulators in early development, and alterations in the expression of their genes are thought to contribute to neoplastic transformation. This gene encodes the B-cell lineage specific activator protein that is expressed at early, but not late stages of B-cell differentiation. Its expression has also been detected in developing CNS and testis and so the encoded protein may also play a role in neural development and spermatogenesis. This gene is located at 9p13, which is involved in t(9;14)(p13;q32) translocations recurring in small lymphocytic lymphomas of the plasmacytoid subtype, and in derived large-cell lymphomas. This translocation brings the potent E-mu enhancer of the IgH gene into close proximity of the PAX5 promoter, suggesting that the deregulation of transcription of this gene contributes to the pathogenesis of these lymphomas. Alternative splicing results in multiple transcript variants encoding different isoforms. [provided by RefSeq, Jul 2013] (NCBI Entrez Gene Database, 5079)
Set type: biological term
Association: gene-biological term associations from literature-supported statements describing functions of genes
Measurement: association by literature curation

Genes (41):
- APEX1 (apurinic/apyrimidinic endodeoxyribonuclease 1)
- ASXL1 (ASXL transcriptional regulator 1)
- BACH2 (BACH transcriptional regulator 2)
- BCL6 (BCL6 transcription repressor)
- BRCA2 (BRCA2 DNA repair associated)
- CD19 (CD19 molecule)
- CD79A (CD79a molecule)
- CDH13 (cadherin 13)
- CDKN2A (cyclin dependent kinase inhibitor 2A)
- DAXX (death domain associated protein)
- DNTT (DNA nucleotidylexotransferase)
- EBF1 (EBF transcription factor 1)
- EP300 (EP300 lysine acetyltransferase)
- ETS1 (ETS proto-oncogene 1, transcription factor)
- ETV6 (ETS variant transcription factor 6)
- FCER2 (Fc epsilon receptor II)
- FDPS (farnesyl diphosphate synthase)
- FRG1BP (FSHD region gene 1 family member B, pseudogene)
- ID2 (inhibitor of DNA binding 2)
- ID4 (inhibitor of DNA binding 4)
- KIF16B (kinesin family member 16B)
- MCOLN2 (mucolipin TRP cation channel 2)
- MET (MET proto-oncogene, receptor tyrosine kinase)
- MLLT3 (MLLT3 super elongation complex subunit)
- MS4A1 (membrane spanning 4-domains A1)
- MSH6 (mutS homolog 6)
- MUM1
- PAX5 (paired box 5)
- PAX6 (paired box 6)
- PIM2 (Pim-2 proto-oncogene, serine/threonine kinase)
- PML (PML nuclear body scaffold)
- POU2AF1 (POU class 2 homeobox associating factor 1)
- POU2F2 (POU class 2 homeobox 2)
- PRDM1 (PR/SET domain 1)
- PTK2 (protein tyrosine kinase 2)
- PXN (paxillin)
- STAT5A (signal transducer and activator of transcription 5A)
- STAT5B (signal transducer and activator of transcription 5B)
- TP53 (tumor protein p53)
- WT1 (WT1 transcription factor)
- ZCCHC7 (zinc finger CCHC-type containing 7)
